Organism: Mus musculus
Source: miEAA, NPInter mature

microRNAs (6):
mmu-miR-139-5p mmu-miR-129-2-3p mmu-miR-193a-3p mmu-miR-3064-5p mmu-miR-211-5p mmu-miR-204-5p

microRNA set: NONMMUG031055
